autoinflammation with arthritis and vasculitis
Homo sapiens, Rat Genome Database disease ontology annotations

An autoinflammatory disease characterized by onset in infancy or early childhood of recurrent fever, erythematous skin rashes, vasculitis, oral aphthous lesions, and polyarthritis that has material basis in homozygous mutation in the TBK1 gene on chromosome 12q14.

Identifier: DOID:0070847
Synonyms: AIARV; MONDO:0971173
Parent terms: is a autosomal recessive disease; is a vasculitis; is a Hereditary Autoinflammatory Diseases
Evidence codes: IAGP association of genotype and phenotype

Genes annotated directly (1):
- TBK1 (TANK binding kinase 1): IAGP from ClinVar; IAGP from OMIM; IAGP from ClinVar PMID:21447600; 1 more
